Organism: Homo sapiens
Source: Harmonizome dataset GeneSigDB Published Gene Signatures
Set type: PubMedID
Association: gene-PubMedID associations by PubMedID of publication reporting gene signature
Measurement: association by data aggregation

Genes (19):
- KRT7 (keratin 7)
- CRIP1 (cysteine rich protein 1)
- F3 (coagulation factor III, tissue factor)
- MAGEA9 (MAGE family member A9)
- ASAH1 (N-acylsphingosine amidohydrolase 1)
- S100A2 (S100 calcium binding protein A2)
- RGS3 (regulator of G protein signaling 3)
- FBP1 (fructose-bisphosphatase 1)
- FHL1 (four and a half LIM domains 1)
- LY6D (lymphocyte antigen 6 family member D)
- KLK5 (kallikrein related peptidase 5)
- TAGLN (transgelin)
- ALDH3A1 (aldehyde dehydrogenase 3 family member A1)
- S100A4 (S100 calcium binding protein A4)
- DKK3 (dickkopf Wnt signaling pathway inhibitor 3)
- IGFBP7 (insulin like growth factor binding protein 7)
- CNN3 (calponin 3)
- ALDH6A1 (aldehyde dehydrogenase 6 family member A1)
- AREG (amphiregulin)

Set: 15352029-TableII-DownRegulated
Study: PMID:15352029
Link: http://genesigdb.org/genesigdb/signaturedetail.jsp?signatureId=15352029-TableII-DownRegulated
